microRNA set: PPP1R11P2
Species: Homo sapiens
Database: miEAA, NPInter precursor

microRNAs (2):
- hsa-mir-107
- hsa-mir-6838
